# apoptotic signaling pathway

Organism: Xenopus tropicalis
Source: Gene Ontology annotations
Aspect: biological process
Evidence codes: IBA biological aspect of ancestor; IEA electronic annotation

The series of molecular signals which triggers the apoptotic death of a cell. The pathway starts with reception of a signal, and ends when the execution phase of apoptosis is triggered.

Genes annotated directly: acts upstream of or within, IEA (5):
apaf1, casp8ap2, dapk1, dido1, mllt11

Genes annotated directly: involved in, IBA (4):
- anxa6 (annexin A6)
- dap (death-associated protein)
- pawr (PRKC, apoptosis, WT1, regulator)
- tfpt (TCF3 (E2A) fusion partner (in childhood Leukemia))

Further genes annotated to more specific terms (45):
- bad (BCL2 associated agonist of cell death)
- bak1 (BCL2 antagonist/killer 1)
- bax (BCL2-associated X protein)
- bcl2 (B-cell CLL/lymphoma 2)
- bcl2l1 (BCL2 like 1)
- bcl2l2 (BCL2-like 2)
- bid (BH3 interacting domain death agonist)
- bok (BCL2 family apoptosis regulator BOK)
- casp9 (caspase 9)
- cdip1 (cell death-inducing p53 target 1)
- chek2 (checkpoint kinase 2)
- chn2 (chimerin 2)
- coa8 (cytochrome c oxidase assembly factor 8)
- crip1 (cysteine-rich protein 1 (intestinal))
- ddit3 (DNA damage inducible transcript 3)
- dedd (death effector domain containing)
- diablo (diablo, IAP-binding mitochondrial protein)
- ern1 (endoplasmic reticulum to nucleus signaling 1)
- ern2 (endoplasmic reticulum to nucleus signaling 2)
- faslg (Fas ligand)
- fhit (fragile histidine triad)
- hic1 (hypermethylated in cancer 1)
- hic2 (hypermethylated in cancer 2)
- hipk1 (homeodomain interacting protein kinase 1)
- hipk2 (homeodomain interacting protein kinase 2)
- LOC100487218 (uncharacterized LOC100487218)
- LOC101732196 (apoptosis-associated speck-like protein containing a CARD)
- LOC101734738 (cysteine-rich protein 1)
- LOC108644487 (neurofilament heavy polypeptide-like)
- LOC108648783
- LOC116407562 (NACHT, LRR and PYD domains-containing protein 1b allele 3-like)
- LOC116407632 (NACHT, LRR and PYD domains-containing protein 1b allele 2-like)
- map3k5 (mitogen-activated protein kinase kinase kinase 5)
- mcl1 (MCL1, BCL2 family apoptosis regulator)
- nlrp1 (NLR family, pyrin domain containing 1)
- prkdc (protein kinase, DNA-activated, catalytic subunit)
- rhot2 (ras homolog family member T2)
- siva1 (SIVA1, apoptosis-inducing factor)
- tnfsf12 (TNF superfamily member 12)
- topors (topoisomerase I binding, arginine/serine-rich, E3 ubiquitin protein ligase)
- tp53 (tumor protein p53)
- tp63 (tumor protein p63)
- tp73 (tumor protein p73)
- tradd (TNFRSF1A-associated via death domain)
- uri1 (URI1 prefoldin-like chaperone)

Identifier: GO:0097190
Synonyms: apoptotic signalling pathway; induction of apoptosis by extracellular signals
Parent terms: is a signal transduction; part of apoptotic process
Child terms with annotated genes: release of cytochrome c from mitochondria (8); extrinsic apoptotic signaling pathway (14); intrinsic apoptotic signaling pathway (37); mitochondrial outer membrane permeabilization (1)
